Organism: Homo sapiens
Source: Gene Ontology annotations
Aspect: cellular component
Evidence codes: IBA biological aspect of ancestor; IDA direct assay; IEA electronic annotation

Genes annotated directly (2):
- TAF1B: part of, IDA PMID:21921198; IDA PMID:21921199; IEA; IBA
- TAF1C: part of, IEA

GO term: RNA polymerase I core factor complex
A RNA polymerase I-specific transcription factor complex that is required for the transcription of rDNA by RNA polymerase I. In yeast the complex consists of Rrn6p, Rrn7p, and Rrn11p.
Identifier: GO:0070860
Parent terms: is a RNA polymerase I transcription regulator complex
